Organism: Caenorhabditis elegans
Source: WormEnrichr
Each entry lists genes annotated to a Gene Ontology cellular component.

## focal adhesion (GO:0005925)
Genes: pat-3, pat-4, zyx-1, pat-6, trk-1, kin-32

## RNAi effector complex (GO:0031332)
Genes: nrde-3, rde-12, rde-1, hrde-1, ppw-1, vig-1, dcr-1, tsn-1

## Cdc73/Paf1 complex (GO:0016593)
Genes: ctr-9, rtfo-1, tag-343, pafo-1, cdc-73

## BLOC-1 complex (GO:0031083)
Genes: blos-1, glo-2, snpn-1, blos-2, blos-4, dsbn-1, mutd-1

## mitochondrial proton-transporting ATP synthase complex (GO:0005753)
Genes: asg-1, asg-2, asb-2, F58F12.1, immt-1, asb-1, immt-2, Y82E9BR.3

## small nucleolar ribonucleoprotein complex (GO:0005732)
Genes: lsm-6, fib-1, C06E1.9, Y48A6B.3, snu-13

## U6 snRNP (GO:0005688)
Genes: usip-1, lsm-8, gut-2, lsm-7, lsm-6, lsm-5, lsm-4, lsm-3

## mRNA cleavage and polyadenylation specificity factor complex (GO:0005847)
Genes: ssup-72, R06C1.4, cpf-2, cpsf-3, pfs-2, cpsf-2, fipp-1, cpsf-1

## integral component of mitochondrial outer membrane (GO:0031307)
Genes: F32B4.2, tomm-20, miro-1, fis-2, fndc-1, fis-1

## alpha DNA polymerase:primase complex (GO:0005658)
Genes: pri-2, T24C4.5, pri-1, div-1, pola-1

## amphisome (GO:0044753)
Genes: sqst-2, gldi-4, sqst-1, sqst-5, sqst-4, sqst-3

## cis-Golgi network (GO:0005801)
Genes: gos-28, erd-2.2, golg-2, trpp-6, erd-2.1

## aggresome (GO:0016235)
Genes: sqst-2, gldi-4, sqst-1, sqst-5, sqst-4, sqst-3

## Cul4-RING E3 ubiquitin ligase complex (GO:0080008)
Genes: dcaf-1, plrg-1, rbx-2, cul-4, wdr-23, rbx-1

## AMPA glutamate receptor complex (GO:0032281)
Genes: stg-2, stg-1, glr-7, glr-1, glr-2

## commitment complex (GO:0000243)
Genes: prp-39, snr-1, uaf-1, snr-3, rnp-7, snrp-3, F40F8.11

## signal recognition particle, endoplasmic reticulum targeting (GO:0005786)
Genes: F25G6.9, srpa-68, F25G6.8, ZK512.4, F37F2.2, srpa-72

## intrinsic component of mitochondrial outer membrane (GO:0031306)
Genes: F32B4.2, tomm-20, miro-1, fzo-1, fis-2, fndc-1, fis-1

## post-mRNA release spliceosomal complex (GO:0071014)
Genes: snrp-200, syf-3, syf-2, stip-1, syf-1, isy-1

## nuclear RNA-directed RNA polymerase complex (GO:0031380)
Genes: rrf-3, rrf-2, rrf-1, znfx-1, ego-1

## mitochondrial intermembrane space (GO:0005758)
Genes: F25H9.7, prel-1, cox-17, prel-3, cyc-2.2, cyc-2.1

## U4 snRNP (GO:0005687)
Genes: snr-1, snr-2, snr-3, prp-31, snr-6, snr-7, F40F8.11

## actin cortical patch (GO:0030479)
Genes: B0280.2, hipr-1, Y18D10A.22, C31C9.6, wsp-1, cap-1, tag-138, wip-1

## trans-Golgi network membrane (GO:0032588)
Genes: scm-1, F54C8.7, Y51A2D.13, Y57G11C.22, E04F6.4

## mitochondrial respiratory chain complex IV (GO:0005751)
Genes: cox-4, cox-6A, cox-5B, cox-5A, cox-7C

## telomerase holoenzyme complex (GO:0005697)
Genes: trt-1, smg-7, smg-6, snrp-40.1, snrp-40.2, nola-3

## Set1C/COMPASS complex (GO:0048188)
Genes: swd-2.1, ash-2, dpy-30, swd-2.2, R05G6.5

## mitochondrial proton-transporting ATP synthase complex, coupling factor F(o) (GO:0000276)
Genes: asg-1, asg-2, asb-2, atp-5, asb-1, Y82E9BR.3

## plasma membrane respiratory chain complex I (GO:0045272)
Genes: ndus-8, nuo-5, nduf-7, nduv-2, nuo-1

## condensed nuclear chromosome, centromeric region (GO:0000780)
Genes: san-1, ndc-80, air-1, air-2, bub-1, knl-2, mdf-2, him-10

## microvillus (GO:0005902)
Genes: egl-2, gcy-18, act-5, arl-13, gcy-8

## clathrin coat of trans-Golgi network vesicle (GO:0030130)
Genes: apg-1, dab-1, unc-101, soap-1, unc-17, aps-1

## spanning component of membrane (GO:0089717)
Genes: tra-2, glp-1, col-99, psr-1, daf-2, hmr-1

## clathrin coat of endocytic vesicle (GO:0030128)
Genes: hipr-1, Y18D10A.22, fcho-1, dab-1, unc-17, tag-138

## N-terminal protein acetyltransferase complex (GO:0031414)
Genes: F54E7.9, natc-2, natb-1, natc-1, hpo-29, daf-31, cra-1, F40F4.7

## main axon (GO:0044304)
Genes: sax-7, pin-2, shw-3, dat-1, unc-16, seb-3, mps-1, lev-10

## microtubule end (GO:1990752)
Genes: ebp-3, ptrn-1, dli-1, efa-6, dnc-1, ebp-2, ebp-1, zyg-9

## sex chromosome (GO:0000803)
Genes: dpy-27, dpy-28, sdc-3, dpy-21, him-8, mes-4

## CHD-type complex (GO:0090545)
Genes: dcp-66, hda-1, egl-27, lin-40, let-418

## neurotransmitter receptor complex (GO:0098878)
Genes: dlg-1, let-413, F23C8.13, mics-1, sol-1, sol-2, glr-1


Collection: GO Cellular Component 2018
